microRNA set: hematopoietic progenitor cell differentiation (GO:0002244)
Species: Homo sapiens
Database: miEAA, GO Annotations indirect mature

microRNAs (428):
hsa-let-7a-2-3p, hsa-let-7a-5p, hsa-let-7b-5p, hsa-let-7c-3p, hsa-let-7c-5p, hsa-let-7d-5p, hsa-let-7e-5p, hsa-let-7f-5p, hsa-let-7g-3p, hsa-let-7g-5p, hsa-let-7i-5p, hsa-miR-100-5p, hsa-miR-106a-5p, hsa-miR-106b-5p, hsa-miR-10a-5p, hsa-miR-10b-3p, hsa-miR-10b-5p, hsa-miR-1207-5p, hsa-miR-122-5p, hsa-miR-1225-3p, hsa-miR-1228-3p, hsa-miR-1233-5p, hsa-miR-1238-3p, hsa-miR-124-3p, hsa-miR-1247-3p,
hsa-miR-1249-5p, hsa-miR-1250-3p, hsa-miR-125a-5p, hsa-miR-125b-1-3p, hsa-miR-125b-5p, hsa-miR-1260b, hsa-miR-1262, hsa-miR-1263, hsa-miR-1264, hsa-miR-127-3p, hsa-miR-1277-5p, hsa-miR-1285-3p, hsa-miR-1286, hsa-miR-129-5p, hsa-miR-1296-3p, hsa-miR-1304-3p, hsa-miR-130a-3p, hsa-miR-1343-5p, hsa-miR-137-3p, hsa-miR-140-3p, hsa-miR-143-5p, hsa-miR-144-3p, hsa-miR-145-5p, hsa-miR-146a-5p, hsa-miR-146b-5p,
hsa-miR-148b-3p, hsa-miR-149-3p, hsa-miR-149-5p, hsa-miR-150-3p, hsa-miR-150-5p, hsa-miR-151a-5p, hsa-miR-153-5p, hsa-miR-155-3p, hsa-miR-15a-5p, hsa-miR-15b-5p, hsa-miR-16-5p, hsa-miR-17-5p, hsa-miR-181a-2-3p, hsa-miR-181a-5p, hsa-miR-181b-5p, hsa-miR-181c-5p, hsa-miR-181d-5p, hsa-miR-183-3p, hsa-miR-185-5p, hsa-miR-186-3p, hsa-miR-186-5p, hsa-miR-187-5p, hsa-miR-18a-5p, hsa-miR-1909-3p, hsa-miR-190a-3p,
hsa-miR-1910-5p, hsa-miR-193b-3p, hsa-miR-194-3p, hsa-miR-195-5p, hsa-miR-1972, hsa-miR-199b-5p, hsa-miR-19a-3p, hsa-miR-19b-3p, hsa-miR-200a-3p, hsa-miR-202-5p, hsa-miR-205-5p, hsa-miR-206, hsa-miR-20a-5p, hsa-miR-20b-5p, hsa-miR-21-5p, hsa-miR-211-5p, hsa-miR-2110, hsa-miR-214-3p, hsa-miR-214-5p, hsa-miR-218-5p, hsa-miR-221-3p, hsa-miR-221-5p, hsa-miR-222-3p, hsa-miR-223-3p, hsa-miR-223-5p,
hsa-miR-24-3p, hsa-miR-25-3p, hsa-miR-26a-1-3p, hsa-miR-27a-3p, hsa-miR-27a-5p, hsa-miR-28-3p, hsa-miR-28-5p, hsa-miR-29b-1-5p, hsa-miR-29b-3p, hsa-miR-300, hsa-miR-302a-3p, hsa-miR-302b-3p, hsa-miR-302c-3p, hsa-miR-302d-3p, hsa-miR-302e, hsa-miR-302f, hsa-miR-3065-5p, hsa-miR-30a-5p, hsa-miR-30b-5p, hsa-miR-30c-5p, hsa-miR-30d-5p, hsa-miR-30e-5p, hsa-miR-31-3p, hsa-miR-3116, hsa-miR-3121-3p,
hsa-miR-3122, hsa-miR-3130-3p, hsa-miR-3135b, hsa-miR-3148, hsa-miR-3150a-3p, hsa-miR-3163, hsa-miR-3165, hsa-miR-3175, hsa-miR-3180-5p, hsa-miR-3187-5p, hsa-miR-3198, hsa-miR-32-3p, hsa-miR-320a-3p, hsa-miR-324-3p, hsa-miR-324-5p, hsa-miR-328-3p, hsa-miR-330-3p, hsa-miR-335-5p, hsa-miR-342-5p, hsa-miR-34a-5p, hsa-miR-3529-3p, hsa-miR-361-3p, hsa-miR-3652, hsa-miR-3667-3p, hsa-miR-3671,
hsa-miR-3680-3p, hsa-miR-3714, hsa-miR-372-3p, hsa-miR-373-3p, hsa-miR-375-3p, hsa-miR-377-3p, hsa-miR-378g, hsa-miR-383-3p, hsa-miR-3910, hsa-miR-3913-5p, hsa-miR-3923, hsa-miR-3924, hsa-miR-3973, hsa-miR-410-3p, hsa-miR-422a, hsa-miR-4252, hsa-miR-4264, hsa-miR-4271, hsa-miR-4276, hsa-miR-4278, hsa-miR-4284, hsa-miR-4286, hsa-miR-4287, hsa-miR-4292, hsa-miR-4302,
hsa-miR-4305, hsa-miR-4306, hsa-miR-4309, hsa-miR-4314, hsa-miR-4330, hsa-miR-4430, hsa-miR-4433a-3p, hsa-miR-4433b-3p, hsa-miR-4434, hsa-miR-4448, hsa-miR-4452, hsa-miR-4458, hsa-miR-4464, hsa-miR-4486, hsa-miR-4490, hsa-miR-4500, hsa-miR-4504, hsa-miR-450a-1-3p, hsa-miR-450b-5p, hsa-miR-4510, hsa-miR-4516, hsa-miR-4524b-3p, hsa-miR-4531, hsa-miR-4536-5p, hsa-miR-454-3p,
hsa-miR-455-3p, hsa-miR-4639-3p, hsa-miR-4643, hsa-miR-4644, hsa-miR-4650-5p, hsa-miR-4651, hsa-miR-4653-3p, hsa-miR-4659a-3p, hsa-miR-4659b-3p, hsa-miR-466, hsa-miR-4663, hsa-miR-4667-5p, hsa-miR-4668-5p, hsa-miR-4682, hsa-miR-4685-3p, hsa-miR-4688, hsa-miR-4697-3p, hsa-miR-4700-5p, hsa-miR-4701-3p, hsa-miR-4714-3p, hsa-miR-4716-3p, hsa-miR-4722-5p, hsa-miR-4725-3p, hsa-miR-4728-3p, hsa-miR-4728-5p,
hsa-miR-4731-3p, hsa-miR-4736, hsa-miR-4748, hsa-miR-4763-3p, hsa-miR-4772-3p, hsa-miR-4774-5p, hsa-miR-4775, hsa-miR-4780, hsa-miR-4789-3p, hsa-miR-4789-5p, hsa-miR-4795-5p, hsa-miR-4801, hsa-miR-484, hsa-miR-485-5p, hsa-miR-491-5p, hsa-miR-493-5p, hsa-miR-495-3p, hsa-miR-5003-3p, hsa-miR-5003-5p, hsa-miR-500a-3p, hsa-miR-5011-5p, hsa-miR-504-3p, hsa-miR-504-5p, hsa-miR-505-5p, hsa-miR-506-3p,
hsa-miR-507, hsa-miR-5088-3p, hsa-miR-512-3p, hsa-miR-513b-3p, hsa-miR-517-5p, hsa-miR-5186, hsa-miR-5189-5p, hsa-miR-518c-3p, hsa-miR-5193, hsa-miR-5196-3p, hsa-miR-5197-5p, hsa-miR-519d-3p, hsa-miR-520a-3p, hsa-miR-520a-5p, hsa-miR-520b-3p, hsa-miR-520c-3p, hsa-miR-520d-3p, hsa-miR-520e-3p, hsa-miR-520g-3p, hsa-miR-520h, hsa-miR-525-5p, hsa-miR-526b-3p, hsa-miR-548a-5p, hsa-miR-548aa, hsa-miR-548ab,
hsa-miR-548ac, hsa-miR-548ad-5p, hsa-miR-548ae-5p, hsa-miR-548ak, hsa-miR-548am-5p, hsa-miR-548ap-3p, hsa-miR-548ap-5p, hsa-miR-548aq-5p, hsa-miR-548ar-5p, hsa-miR-548as-5p, hsa-miR-548au-5p, hsa-miR-548ay-5p, hsa-miR-548b-5p, hsa-miR-548bb-3p, hsa-miR-548bb-5p, hsa-miR-548c-3p, hsa-miR-548c-5p, hsa-miR-548d-3p, hsa-miR-548d-5p, hsa-miR-548h-3p, hsa-miR-548h-5p, hsa-miR-548i, hsa-miR-548j-5p, hsa-miR-548o-5p, hsa-miR-548t-3p,
hsa-miR-548v, hsa-miR-548w, hsa-miR-548y, hsa-miR-548z, hsa-miR-549a-3p, hsa-miR-557, hsa-miR-5579-3p, hsa-miR-5587-3p, hsa-miR-559, hsa-miR-564, hsa-miR-5684, hsa-miR-5688, hsa-miR-5693, hsa-miR-5696, hsa-miR-5698, hsa-miR-5702, hsa-miR-5703, hsa-miR-574-3p, hsa-miR-574-5p, hsa-miR-579-3p, hsa-miR-582-3p, hsa-miR-590-3p, hsa-miR-590-5p, hsa-miR-592, hsa-miR-593-5p,
hsa-miR-597-5p, hsa-miR-605-5p, hsa-miR-607, hsa-miR-608, hsa-miR-6083, hsa-miR-6085, hsa-miR-612, hsa-miR-6127, hsa-miR-6129, hsa-miR-6130, hsa-miR-6133, hsa-miR-619-3p, hsa-miR-622, hsa-miR-623, hsa-miR-625-5p, hsa-miR-627-3p, hsa-miR-628-5p, hsa-miR-633, hsa-miR-638, hsa-miR-6499-3p, hsa-miR-6509-3p, hsa-miR-6511b-5p, hsa-miR-6513-5p, hsa-miR-6514-3p, hsa-miR-660-3p,
hsa-miR-661, hsa-miR-663a, hsa-miR-664b-3p, hsa-miR-670-3p, hsa-miR-6722-3p, hsa-miR-6731-5p, hsa-miR-6732-5p, hsa-miR-6733-3p, hsa-miR-6736-5p, hsa-miR-6742-3p, hsa-miR-6743-5p, hsa-miR-6749-3p, hsa-miR-675-3p, hsa-miR-675-5p, hsa-miR-6751-5p, hsa-miR-6752-5p, hsa-miR-6756-5p, hsa-miR-6760-5p, hsa-miR-6763-5p, hsa-miR-6766-5p, hsa-miR-6768-5p, hsa-miR-6772-3p, hsa-miR-6778-3p, hsa-miR-6778-5p, hsa-miR-6780b-3p,
hsa-miR-6780b-5p, hsa-miR-6785-5p, hsa-miR-6789-5p, hsa-miR-6791-5p, hsa-miR-6794-3p, hsa-miR-6794-5p, hsa-miR-6797-5p, hsa-miR-6803-5p, hsa-miR-6804-3p, hsa-miR-6805-5p, hsa-miR-6807-5p, hsa-miR-6811-3p, hsa-miR-6811-5p, hsa-miR-6813-5p, hsa-miR-6825-5p, hsa-miR-6834-3p, hsa-miR-6835-3p, hsa-miR-6835-5p, hsa-miR-6842-5p, hsa-miR-6852-5p, hsa-miR-6860, hsa-miR-6867-5p, hsa-miR-6875-3p, hsa-miR-6878-5p, hsa-miR-6880-5p,
hsa-miR-6882-5p, hsa-miR-6883-5p, hsa-miR-6890-3p, hsa-miR-7110-5p, hsa-miR-7150, hsa-miR-7153-5p, hsa-miR-7160-5p, hsa-miR-744-5p, hsa-miR-7851-3p, hsa-miR-8055, hsa-miR-8057, hsa-miR-8063, hsa-miR-8071, hsa-miR-8073, hsa-miR-8075, hsa-miR-8077, hsa-miR-8085, hsa-miR-8089, hsa-miR-873-5p, hsa-miR-877-3p, hsa-miR-891a-3p, hsa-miR-9-5p, hsa-miR-92a-1-5p, hsa-miR-92a-2-5p, hsa-miR-93-5p,
hsa-miR-937-5p, hsa-miR-939-5p, hsa-miR-98-5p
